DUXAP10 (Homo sapiens): relations recorded in curated interaction databases

DUXAP10 interacts with BAG1 (BioGRID) [PMID 33961781]; C1QBP (BioGRID) [PMID 33961781]; CHCHD2 (BioGRID) [PMID 33961781]; CTNNBL1 (BioGRID) [PMID 33961781]; DHX38 (BioGRID) [PMID 33961781]; DICER1 (BioGRID) [PMID 33961781]; ELAVL1 (BioGRID) [PMID 33340249]; FAT3 (BioGRID) [PMID 33961781]; GTF3C2 (BioGRID) [PMID 33961781]; HERC1 (BioGRID) [PMID 33961781]; IQGAP3 (BioGRID) [PMID 33961781]; MDM2 (BioGRID) [PMID 33961781]; PSMG3 (BioGRID) [PMID 33961781]; SPHK2 (BioGRID) [PMID 33961781]; SPIN1 (BioGRID) [PMID 33961781]; TK2 (BioGRID) [PMID 33961781]; TSR3 (BioGRID) [PMID 33961781]; UBE2O (BioGRID) [PMID 33961781]; ZNF496 (BioGRID) [PMID 33961781]; ZNF777 (BioGRID) [PMID 33961781].